pseudopodium assembly (GO:0031269)
Mus musculus, miEAA, GO Annotations indirect mature

microRNAs (9):
mmu-miR-665-3p mmu-miR-5135 mmu-miR-292a-5p mmu-miR-10a-5p mmu-miR-706 mmu-miR-10b-5p mmu-miR-3082-5p mmu-miR-339-5p mmu-miR-290a-5p
